Gene list: AGS_STOMACH
Species: Homo sapiens
Database: Harmonizome dataset CCLE Cell Line Proteomics
Description: Stomach Adenocarcinoma cell line (Cancer Cell Line Encyclopedia)
Link: https://depmap.org/portal/cell_line/AGS_STOMACH
Set type: cell line
Association: gene-cell line associations by differential expression of genes across cell lines
Measurement: protein expression by mass spectrometry

Genes (330):
CABLES1, FAM114A1, POFUT4, PAK1, DGCR6L, COQ7, MUC13, MPP1, ASAP1, FNTA, KXD1, KIFC3, PBDC1, WBP2, TGFBR3, URM1, PPP1R21, SCAND1, JMJD8, ODF1, TSG101, MACROH2A2, RSL24D1, ZNF408, HLA-A,
USP13, ACSF3, TBCK, TXN2, TSC22D4, OXNAD1, RTL8C, BCOR, MBOAT2, DPH2, DCTPP1, NUDCD3, PPIP5K1, RNF20, TPRN, TSPAN4, DDX11, P3H3, PTPRM, HECTD4, SCN11A, PRKAR2B, CNN2, PDCD4, POLE3,
ZNHIT1, RNF146, EXOC4, GTF3C4, ABCC2, LMNB1, BRCA2, ZNF446, INPP5A, WDHD1, VCL, TACC3, TUBB3, FAAH, YBEY, NFATC1, CALR, DHX57, MLF2, CD109, GET4, DMTN, LRRC57, PLSCR1, CALB2,
SLC38A2, MZT2A, VAT1L, BABAM1, ZC3H7A, CENPK, ARF3, COMMD7, SHOC2, PLEKHA4, PCMTD1, TXNIP, UBA2, KIF1A, DDX21, PSMC4, SEPTIN8, D2HGDH, CHCHD4, UBTD1, PLCG2, YME1L1, CHRAC1, IFIT2, PACC1,
ARHGAP8, RHBDD1, CSDE1, TRIP13, SLC7A6OS, NCALD, PTGS2, CLIC1, VCP, ABI2, HPF1, DCTN4, PALM3, TXNDC9, UVRAG, LAMTOR3, SMARCD2, BCAT2, DHX15, NEK3, PHC3, NDUFB8, LPCAT1, TOMM22, NUP88,
PDLIM5, DNAJC11, VPS50, OSBPL3, VRK2, UGT1A10, RUNX1, CWC15, TWF1, DNAH9, PAGR1, PCGF5, NRCAM, FMNL1, PTEN, FRRS1, SOD3, VPS36, RFXANK, HNRNPK, SERPINE2, FAM114A2, TCEA3, STIP1, TJP1,
CUL3, PDIA6, TGFB2, ZNF770, ATG3, GNE, UBXN2B, HDHD3, MLXIP, AGPAT1, HK3, POLE4, PLEKHA2, NDFIP1, REEP4, AGR2, LZTFL1, USE1, SLC25A33, HCRTR1, MOXD1, GLRX, ETS1, SPINT1, INO80E,
EXOC6, SIKE1, DARS1, MANF, NEDD4, STEEP1, AKR7A2, EIF3G, SMC4, GORASP1, LIMK1, AP3B1, RPA2, CEP131, SMIM7, ENO2, GPNMB, NOTCH1, BRAT1, CACYBP, UGP2, PPP3CB, RBM25, RFFL, ITGB8,
BNIP3, KIF2A, EPRS1, RTN4IP1, COL11A1, EIF4A3, DHX40, RAB11FIP5, AHR, ANXA3, ATG9A, KIF5A, VKORC1L1, TAP2, B2M, NLRP2, NOP58, TCOF1, ZNF827, PRMT3, TARS3, LEMD3, DPH6, NDUFAB1, USP10,
MAGED2, ANKIB1, COPRS, MANEA, CS, SURF1, DPM3, PAXX, GDE1, DCP2, SYTL5, P3H4, TAF15, SFSWAP, RPAIN, TBL2, STARD10, RACK1, RASA3, COMMD5, ANKRD28, PPIC, NUDT16, LAD1, ZNF618,
NEURL4, FAAP100, HIF1AN, RUFY1, ETFRF1, DVL3, PURB, SETD1A, CNOT2, ATG4B, STARD9, UBL3, MFSD12, CSNK2B, RPA3, FUS, PTPRC, FBN1, LNPEP, EVL, REPS1, CEACAM6, ZNF276, USF2, HYCC1,
WDR43, C1S, RBM4B, STN1, RPS3A, ZNF428, GNG12, RPS21, VIM, ACAT1, TSEN54, AGPAT2, CASP5, WASH2P, CEL, NUMB, PLIN2, TMEM231, NOB1, SIPA1L3, PLXNB2, ERAP1, OSBPL5, ZNF207, MRPL11,
ERLIN2, YRDC, ANKRD22, GUSB, SDCBP, MCCC1, ARPIN, SC5D, MRPL54, FBLN1, FKBP15, THOC7, PREX1, HERC5, KRT9, MPZL1, NDOR1, DES, FZD2, CASP8, KANK4, THOC6, RPL13, SEL1L, CDIPT,
TPRG1L, XTBD1, CLPX, SLC44A2, ANAPC16
